Organism: Rattus norvegicus
Source: Rat Genome Database disease ontology annotations
Evidence codes: IEP expression pattern; ISO sequence orthology; ISS sequence or structural similarity

Genes annotated directly (4):
- Kat7 (lysine acetyltransferase 7): ISO PMID:23707616
- Fkbp4 (FKBP prolyl isomerase 4): ISS from MouseDO
- Cdc45 (cell division cycle 45): ISO from ClinVar PMID:28492532
- Ar (androgen receptor): IEP PMID:7643075; ISO from OMIM; ISO from ClinVar PMID:10022458; 8 more

Disease: androgen insensitivity syndrome
A disorder of sexual development that is characterized by the inability of the cell to respond to androgens in individuals with a karyotype of 46,XY resulting in female physical traits but male genetic makeup.
Identifier: DOID:4674
Synonyms: AIS; androgen insensitivity syndromes; androgen receptor deficiency; Androgen Resistance Syndrome; androgen resistance syndromes; AR Deficiencies
Parent terms: is a X-linked monogenic disease; is a disorder of sexual development; is a syndrome; is a 46, XY Disorders of Sex Development
Child terms with annotated genes: complete androgen insensitivity syndrome (1); partial androgen insensitivity syndrome (1); Lubs Syndrome (1); Androgen Insensitivity Syndrome due to Coactivator Deficiency (2)
